Organism: Mus musculus
Source: miEAA, GO Annotations indirect mature

microRNAs (10):
- mmu-miR-181a-5p
- mmu-miR-1897-3p
- mmu-miR-194-5p
- mmu-miR-205-5p
- mmu-miR-206-3p
- mmu-miR-22-3p
- mmu-miR-3108-5p
- mmu-miR-455-3p
- mmu-miR-5128
- mmu-miR-712-5p

microRNA set: regulation of hematopoietic stem cell proliferation (GO:1902033)
